Disease: patent foramen ovale
Species: Rattus norvegicus
Database: Rat Genome Database disease ontology annotations
Description: A condition in which the FORAMEN OVALE in the ATRIAL SEPTUM fails to close shortly after birth. This results in abnormal communications between the two upper chambers of the heart. An isolated patent ovale foramen without other structural heart defects is usually of no hemodynamic significance.
Identifier: DOID:13620
Synonyms: atrial septal defect within oval fossa; defect, patent or persistent, ostium secundum; ostium secundum type atrial septal defect; patent oval foramen; persistent ostium secundum
Parent terms: is a atrial heart septal defect
Evidence codes: ISO sequence orthology

Genes annotated directly (81):
- Abcc9 (ATP binding cassette subfamily C member 9): ISO from ClinVar PMID:22608503
- Acta1 (actin, alpha 1, skeletal muscle): ISO from ClinVar PMID:25741868
- Acta2 (actin alpha 2, smooth muscle): ISO from ClinVar PMID:15138499
- Adamts3 (ADAM metallopeptidase with thrombospondin type 1, motif 3): ISO from ClinVar PMID:30450763
- Aff4 (ALF transcription elongation factor 4): ISO from ClinVar PMID:25730767
- Ago1 (argonaute RISC component 1): ISO from ClinVar PMID:25741868
- Ago2 (argonaute RISC catalytic component 2): ISO from ClinVar PMID:25741868
- Ago4 (argonaute RISC component 4): ISO from ClinVar PMID:25741868
- Ahcy (adenosylhomocysteinase): ISO from ClinVar PMID:19177456
- Arid1a (AT-rich interaction domain 1A): ISO from ClinVar PMID:25741868
- Arid1b (AT-rich interaction domain 1B): ISO from ClinVar PMID:25741868
- Asxl1 (ASXL transcriptional regulator 1): ISO from ClinVar PMID:25741868
- Asxl3 (ASXL transcriptional regulator 3): ISO from ClinVar PMID:25741868
- Bicd2 (BICD cargo adaptor 2): ISO from ClinVar PMID:23664119
- Braf (B-Raf proto-oncogene, serine/threonine kinase): ISO from ClinVar PMID:17551924
- Ccnd2 (cyclin D2): ISO from ClinVar PMID:25741868
- Cdh23 (cadherin-related 23): ISO from ClinVar PMID:28492532
- Cenpf (centromere protein F): ISO from ClinVar PMID:25741868
- Chd7 (chromodomain helicase DNA binding protein 7): ISO from ClinVar PMID:16400610
- Cntn6 (contactin 6): ISO from ClinVar PMID:21681106
- Col1a1 (collagen type I alpha 1 chain): ISO from ClinVar PMID:28492532
- Col3a1 (collagen type III alpha 1 chain): ISO from ClinVar PMID:25741868
- Col4a2 (collagen type IV alpha 2 chain): ISO from ClinVar PMID:22209247
- Commd8 (COMM domain containing 8): ISO from ClinVar PMID:25741868
- Crebbp (CREB binding lysine acetyltransferase): ISO from ClinVar PMID:25741868
- Cript (CXXC repeat containing interactor of PDZ3 domain): ISO from ClinVar PMID:25741868
- Ctnnb1 (catenin beta 1): ISO from ClinVar PMID:25741868
- Depdc5 (DEP domain containing 5, GATOR1 subcomplex subunit): ISO from ClinVar PMID:25741868
- Dnmt3a (DNA methyltransferase 3 alpha): ISO from ClinVar PMID:21067377
- Dot1l (DOT1 like histone lysine methyltransferase): ISO from ClinVar PMID:37827158
- Eftud2 (elongation factor Tu GTP binding domain containing 2): ISO from ClinVar PMID:25741868
- Ep300 (EP300 lysine acetyltransferase): ISO from ClinVar PMID:25741868
- Fbxl4 (F-box and leucine-rich repeat protein 4): ISO from ClinVar PMID:23993193
- Fgfr1 (Fibroblast growth factor receptor 1): ISO from ClinVar PMID:16757108
- Flnc (filamin C): ISO from ClinVar PMID:17576681
- Gata4 (GATA binding protein 4): ISO from ClinVar PMID:20854389
- Gnb1 (G protein subunit beta 1): ISO from ClinVar PMID:25741868
- Gria4 (glutamate ionotropic receptor AMPA type subunit 4): ISO from ClinVar PMID:25741868
- Hadhb (hydroxyacyl-CoA dehydrogenase trifunctional multienzyme complex subunit beta): ISO from ClinVar PMID:25741868
- Impdh2 (inosine monophosphate dehydrogenase 2): ISO from ClinVar PMID:25741868
- Kat6a (lysine acetyltransferase 6A): ISO from ClinVar PMID:17374998
- Kat6b (lysine acetyltransferase 6B): ISO from ClinVar PMID:22265014
- Kif7 (kinesin family member 7): ISO from ClinVar PMID:16199547
- Klhl7 (kelch-like family member 7): ISO from ClinVar PMID:25741868
- Kmt2d (lysine methyltransferase 2D): ISO from ClinVar PMID:25741868
- Larp7 (La ribonucleoprotein 7, transcriptional regulator): ISO from ClinVar PMID:25741868
- Loxhd1 (lipoxygenase homology PLAT domains 1): ISO from ClinVar PMID:24033266
- Lrp2 (LDL receptor related protein 2): ISO from ClinVar PMID:25741868
- Ltbp4 (latent transforming growth factor beta binding protein 4): ISO from ClinVar PMID:19836010
- Lztr1 (leucine zipper like post translational regulator 1): ISO from ClinVar PMID:25741868
- Magel2 (MAGE family member L2): ISO from ClinVar PMID:25473036
- Med13l (mediator complex subunit 13L): ISO from ClinVar PMID:25741868
- Mipep (mitochondrial intermediate peptidase): ISO from ClinVar PMID:25741868
- Mrtfb (myocardin related transcription factor B): ISO from ClinVar PMID:25741868
- Mtfmt (mitochondrial methionyl-tRNA formyltransferase): ISO from ClinVar PMID:22499348
- Myo15a (myosin XVA): ISO from ClinVar PMID:17546645
- Myt1l (myelin transcription factor 1-like): ISO from ClinVar PMID:25741868
- Nav2 (neuron navigator 2): ISO from ClinVar PMID:25741868
- Notch2 (notch receptor 2): ISO from ClinVar PMID:25741868
- Pcgf2 (polycomb group ring finger 2): ISO from ClinVar PMID:25533962
- Pdha1 (pyruvate dehydrogenase E1 subunit alpha 1): ISO from ClinVar PMID:25741868
- Piezo2 (piezo-type mechanosensitive ion channel component 2): ISO from ClinVar PMID:25741868
- Pigq (phosphatidylinositol glycan anchor biosynthesis, class Q): ISO from ClinVar PMID:16199547
- Pik3ca (phosphatidylinositol-4,5-bisphosphate 3-kinase, catalytic subunit alpha): ISO from ClinVar PMID:27631024
- Ptpn11 (protein tyrosine phosphatase, non-receptor type 11): ISO from ClinVar PMID:11992261
- Rnaseh2b (ribonuclease H2, subunit B): ISO from ClinVar PMID:16845400
- Sall1 (spalt-like transcription factor 1): ISO from ClinVar PMID:28492532
- Satb2 (SATB homeobox 2): ISO from ClinVar PMID:25741868
- Setd5 (SET domain containing 5): ISO from ClinVar PMID:25741868
- Shoc2 (SHOC2 leucine-rich repeat scaffold protein): ISO from ClinVar PMID:22670144
- Shox1 (SHOX homeobox 1): ISO from ClinVar PMID:21681106
- Smc1a (structural maintenance of chromosomes 1A): ISO from ClinVar PMID:25741868
- Son (SON DNA and RNA binding protein): ISO from ClinVar PMID:25741868
- Tbx19 (T-box transcription factor 19): ISO from ClinVar PMID:25741868
- Tbx5 (T-box transcription factor 5): ISO from ClinVar PMID:25741868
- Tcof1 (treacle ribosome biogenesis factor 1): ISO from ClinVar PMID:25741868
- Tecpr1 (tectonin beta-propeller repeat containing 1): ISO from ClinVar PMID:32641753
- Tlr9 (toll-like receptor 9): ISO from ClinVar PMID:32641753
- Tmem208 (transmembrane protein 208): ISO from ClinVar PMID:25741868
- Tspear (thrombospondin-type laminin G domain and EAR repeats): ISO from ClinVar PMID:24033266
- Tyr (tyrosinase): ISO from ClinVar PMID:19865097

Genes annotated directly: ISO from ClinVar (17):
Aar2, Adnp, Col2a1, Dhx9, Kdm5a, Kdm5b, Kmt2a, Msto1, Myrf, Naa30, Nsd1, Pclo, Raf1, Slc30a9, Smad4, Smarce1, Tubb5
